increased cd8-positive, alpha-beta memory t cell number
Mus musculus (genes given as human orthologs), Harmonizome dataset MPO Gene-Phenotype Associations

increased number of CD8-positive, alpha-beta T cells with memory phenotype indicated by being CD45RO and CD127-positive, or also described as being CD25-negative, CD44-high, and CD122- high (Mammalian Phenotype Ontology, MP_0010838)

Link: http://www.informatics.jax.org/searches/Phat.cgi?id=MP:0010838
Set type: phenotype
Association: gene-phenotype associations from phenotyping studies of knockout mice
Measurement: association by various assays depending on phenotype

Genes (7):
BACH2, DCK, FBXO7, LAIR1, PTPN22, SGMS1, SYK
